Structure: pectoral fin motor nerve
Species: Danio rerio
Database: Alliance of Genome Resources curated wild-type expression
Description: Motor nerve that is located in the pectoral fin.
Identifier: ZFA:0005437
Parent terms: is a pectoral fin nerve
Aspect: zebrafish anatomy

Genes expressed here (2):
- ntrk1 (neurotrophic tyrosine kinase, receptor, type 1): (Hatching:Long-pec, RNA in situ) PMID:29322524; (Pharyngula:Prim-5, RNA in situ) PMID:29322524; 1 more
- ntrk3a (neurotrophic tyrosine kinase, receptor, type 3a): (Hatching:Long-pec, RNA in situ) PMID:29322524; (Larval:Protruding-mouth, RNA in situ) PMID:29322524
